hereditary systemic amyloidosis 2
Homo sapiens, Alliance of Genome Resources disease annotations

An amyloidosis that is characterized by the abnormal deposition of amyloid proteins that is located in the visceral organs, primarily the kidneys.

Identifier: DOID:0050636
Synonyms: AMYLD2; amyloidosis 8; amyloidosis VIII; familial renal amyloidosis; familial visceral amyloidosis; FAMILIAL VISCERAL AMYLOIDOSIS, OSTERTAG TYPE
Parent terms: is a autosomal dominant disease; is a Familial Amyloidosis
Evidence codes: IAGP association of genotype and phenotype

Associated genes (1):
- FGA (fibrinogen alpha chain): implicated, IAGP
